# HDAC1 (part 3 of 4)

Organism: Homo sapiens
Source: Harmonizome dataset ENCODE Transcription Factor Targets
Set type: transcription factor
Association: target gene-transcription factor associations by binding of transcription factor near transcription start site of gene
Measurement: transcription factor DNA-binding by ChIP-seq

histone deacetylase 1. Histone acetylation and deacetylation, catalyzed by multisubunit complexes, play a key role in the regulation of eukaryotic gene expression. The protein encoded by this gene belongs to the histone deacetylase/acuc/apha family and is a component of the histone deacetylase complex. It also interacts with retinoblastoma tumor-suppressor protein and this complex is a key element in the control of cell proliferation and differentiation. Together with metastasis-associated protein-2, it deacetylates p53 and modulates its effect on cell growth and apoptosis. [provided by RefSeq, Jul 2008] (NCBI Entrez Gene Database, 3065)

Genes, continued:
PDCD2L, DPY19L1, APAF1, NOG, LINC02145, APLP1, PKP4, DENR, AGA, DLST, ANKRD27, MNX1, LOC100132781, COX6A1, ABLIM3, PRMT9, SLC35F5, PLEKHA1, MIR4708, DNAJC12, HDHD5, AGO1, DNAJC25, CYB5D2, MICU2,
CTNND1, FAM167B, SKIL, ANKRD49, INPP5E, MIR106A, ADA, AZIN2, MIR101-2, SLCO5A1, PLIN3, BBS5, SFI1, DMWD, SLC25A46, PEX19, MIR4734, LRRC25, BCL2L2, DNM1L, RBM7, DTD2, GNPDA2, DYDC1, GPAT3,
RSPRY1, LOC643387, ADCK1, PPP2R2A, MIR4644, EIF2S1, GRM2, AZIN1, RBMS2, KDM4D, CDAN1, RPS28, FAM13A, C16orf96, LOC100132352, HSPH1, RAB3D, IRAK4, INPP5J, CCDC14, NELFA, GLRA1, SERTAD3, GALR2, DCBLD2,
PHYH, FHL1, MZF1, CX3CR1, LOC645434, TSLIG2, ATG4D, GIPC1, SKA1, CCDC69, HDAC4, H4C7, ATP6V0A1, GPX5, RAB33B, MICOS10, NCOA6, NCAPD2, RGS19, PMAIP1, MYO7B, PRNP, ELMOD3, MUTYH, PTGIR,
OSGIN2, HSBP1, DHX34, MEIS3, IRF1, DIXDC1, FAM222B, PTOV1, BCL9, CENPC, RPL23AP7, DNAAF9, ATG3, AHI1-DT, BBS12, MS4A15, CLEC2L, MYZAP, GNAO1, DDX18, POLR2M, PURA, SHKBP1, PBDC1, MIR143,
ARHGEF26, HADHB, MED31, DHX36, NDRG1, PPFIA1, SMARCA1, CHRNA5, DNAJC17, PLEKHM2, LRRC3C, CFAP53, ATP6V0E1, MIR129-1, KCNC1, KRT86, PKN2, SIVA1, CIDECP1, LIPG, LHPP, MIR4312, PTK2B, CSRP2, CCDC88C,
RTL9, CRYZL1, SLC35G1, NSUN4, PPP1R8, PGAM1, JUNB, FIS1, LOXL2, PADI4, ALAS2, GPR6, CASTOR3P, PNMA3, CYP2U1, NUDCD2, MPZL2, FBXL14, FGFBP3, DPAGT1, MFN1, CAMKV, RASGEF1B, PPP1R3G, RPS23,
CTDSPL2, MCIDAS, NDUFA11, EXOC3-AS1, AIRE, FAM161A, LOC100131347, ARL5A, LSM1, GPR17, ELAC2, MIR4461, MRPL44, EXOG, CNDP2, SLC10A7, DNAJC13, CDYL2, IL15, IER3IP1, GLT8D1, PCLAF, HRH1, RBAK-RBAKDN, DHRS1,
DSCR9, BRWD1-AS1, PANK2, CYCS, NPLOC4, RAB9A, CD3D, FIMP1, NDUFAF7, MED29, SLC33A2, CFAP95, ITGB1BP1, CAV1, GTF2H5, COMMD1, PTGFRN, NEDD8-MDP1, IWS1, HOXB13, CEP104, MIR1228, DIMT1, HEXA, RPL12,
PNMA8A, GPRC5D, PDZD8, LINC00235, C5orf15, CAPZA2, GLRX2, SCARNA17, ACBD6, GPX3, OFD1, KIF11, HAS3, MYOM3, ANKRD55, MIR1206, PRDM10-DT, NUTF2, PFKFB3, NEK11, LOC149950, DAPP1, ROBO3, CCNT2, SLC6A6,
ARMH3, DYM, CHORDC1, CPSF3, RNASE13, BFSP1, C11orf87, CBFB, HMMR, ATL3, NUP50, MIR3160-1, GPN3, PDE10A, MEMO1, ITGB5, GAS2L3, LAMB1, TMEM94, SLC25A6, RSPH4A, FOXP1, MSLN, P4HA3, MKRN1,
GSR, CEP164, RPSA, FGF8, GNAQ, C12orf75, ERRFI1, METTL26, HRH3, CBX3P2, SCN3A, LOC728024, GRHPR, PIK3CA, C7orf33, CD55, LOC100130950, PTP4A2, LRRC23, CENPE, PDCD2, ONECUT2, MYBPC2, LAMC1, ACSL1,
OR4N3P, NCBP1, C19orf81, PICK1, ORAI2, ECHDC2, MARS2, DOCK8, RHOA, AKNAD1, LIPT2, PPID, PLPPR4, SLC35A1, PTDSS1, MIR4277, RNF217-AS1, NABP2, HTR7P1, PLEC, IFT22, LAMB4, CCDC42, C17orf100, COX5A,
SELENOW, CACYBP, PPY2P, ADISSP, FAM227B, ANAPC10, ARHGAP11A, APOBR, FAN1, MRTFA, MARCHF6, SDHD, CIAPIN1, ETFB, COG7, OSBPL6, MT1DP, HERPUD2, MAST3, RPS27, NPEPPS, RAB12, SEH1L, GMDS, RAB1B,
NPHP3, CALN1, RPL24, CCDC18, PDE8B, EPX, DNAJA3, LOC653486, PANK1, ITPR2, ACTB, PUS7L, OR2A14, RPGR, PGGHG, NAT10, CRYGC, RNASE12, MIR3160-2, LOC145783, CCL23, ARL16, MRPL57, CEBPB, H3C12,
FPGT, P3H1, RNASE1, FGF14-IT1, BORA, FBXO31, PRTFDC1, RIOX2, GNA12, ATP2B4, PDLIM1, EPAS1, MIR3193, CDR2, CMTM6, KCTD14, ABHD17C, SLC16A10, RFESD, CEP19, PRMT2IP, RCAN3, ARRB1, NME6, EDEM1,
PIGA, RUNDC1, SLC38A1, SEBOX, MGC45800, CD320, SAMD15, SLCO4C1, KIAA0753, HAUS5, SFN, FBXO27, SLC67A1, GALC, ENPP1, ABCA17P, RBM22, ERF, PDCD6IP, ANPEP, ATXN1, CYP1B1-AS1, MIR338, ARHGAP10, LOC389332,
RNF125, RPN1, GRIN2D, SLC30A5, SCG2, NUDT1, GTF3A, PWP1, RNF149, BORCS7-ASMT, PIAS1, DOCK5, BORCS8, MIR144, BMPR1A, LRIT2, NAALADL1, GLCCI1, GPHRA, LOC100630918, FZR1, DENND5A, FRY, CAMKMT, RACGAP1,
DGAT1, PDE6D, CBX8, MEA1, ITPKC, GPX6, ALG6, CACUL1, NKG7, CDC6, RNU6ATAC, DIRAS1, RNF4, KLC2, NGF, AZI2, RECQL5, EXOC2, GRHL3, HEXD, MOB3A, BRIX1, COA3, GALNT5, MIS12,
MALSU1, MYPOP, PANK3, POLM, EPS15L1, BCL7A, RHOV, ROCK1P1, ILK, C12orf57, KLHDC10, RAB29, MTMR6, MRPL33, DCAF17, RALBP1, KIF13A, MIR1289-2, INTS8, HFM1, CENPS, CAPN12, EMID1, MDK, LOC728752,
CCPG1, PLK3, EFNA5, BAK1, COX7A2L, PDP2, DCTN1, FLJ30679, MRPL42, ADPRH, MIR631, FOXD3, CDC25C, ARG2, HES1, LRP10, SIX5, ACTR10, SGK3, CASP3, GNG10, FAM169BP, HAUS4, GBA1, GLA,
SGO2, INTS9, MAP2K7, EIF2B5, CXADR, MYO5B, MTERF2, ADCY1, C5, MPPE1, NPBWR2, AK8, PTTG1IP, LRRC37BP1, ERO1B, SH3KBP1, COPS5, COG2, EFEMP1, MIR3187, RASA2, HSD17B10, ACTR6, HECTD1, ACTR2,
OR51B5, PPP1R12C, IZUMO1, DNAJB8, DIO1, GNRH2, RAB11FIP5, GARIN5A, NVL, MAP7D1, HFE, GABRA5, FKBP1A, JADE1, GGACT, LYL1, LOC441242, LMF2, NPW, EFCAB6, RNF170, PDXDC1, CLDN14, GPR142, COPS4,
MIR1266, LOC100506207, NPPB, DAND5, RNASEK-C17orf49, EHBP1L1, ADGRB3, MIR548O2, CYP1A1, MORN5, KLHL8, CPN2, SERTAD1, LONP1, DPF2, RAD51L3-RFFL, RHOT1, PBX3, POLD1, SLC44A2, RPL36A, HCG25, KLHDC4, IL18RAP, NUFIP2,
FKBP3, SLC22A20P, OR4K17, SF3B4, CDKN1B, MAP3K4, CEP131, RBM19, SPOUT1, DAB2, DMP1, RNF146, CEP350, AGL, INCA1, SLC25A30, NDUFS7, EXOC1, MIR4695, EXT1, RNASEH2A, SLC36A4, MIR4264, NTMT1, RUNX1,
ARPIN, FAM120B, PKP1, PGBD4, NCR2, SHOX2, IL15RA, PRKN, HSP90AA1, GKN1, KAT8, DNAAF4-CCPG1, SDHA, MAFB, NET1, ASAP3, OLA1, HSF4, CDK10, BORCS5, NARF, FSD1, KLK4, MTNAP1, ATP6V1H,
PSMD7, MIR4659A, PAX5, LPIN2, LINC00222, G3BP1, CHMP1B, PPP6R2, HCN2, ADPRS, IP6K3, PRDM11, ANKRD31, CHKA, EARS2, DSCAM, OR4M1, FBXO42, PEA15, CAPG, SF3A2, MPP2, ARFGEF1, CABP7, RNF38,
RNF8, SHLD2, SIPA1L3, CAB39L, METTL23, CTF1, CHRNB2, GREB1, LRFN1, ITGA9, CENPP, RALGDS, ARGLU1, LOC338963, NR1H2, SHC1, ODAD3, FANCL, CLK1, CAPN1, GTF2F1, PIN1, DZANK1, FOXO4, GMPR2,
AKAP10, CHTOP, CDC42EP4, MCM6, CD69, KATNBL1, EIF2B2, PLA2G7, BEST4, VMA22, RGS9, PPM1B, KANK2, DHRS11, PHGDH, RIPOR1, H2AC15, DMC1, CBR1, FBLIM1, DNAJC14, MTCP1, MIR3688-2, DIDO1, CCDC17,
PDCD6, MOS, IL22RA1, IFI6, NAPB, LRRC58, LCMT1, ZNG1C, NEMF, SLC7A5P1, ATP5F1E, RASA1, GLIS2, EIF2AK2, NDUFAF8, DENND1B, GTF2H1, RNF2, PDIA5, ANAPC1, ELMO2, PCM1, HROB, LTC4S, PSMD8,
KLHL25, MIR4792, ANKRD16, DCAF4, GPR180, AGTPBP1, ANKRD35, PPARGC1A, OSCP1, DLD, PTCD2, FAM20C, CLIC2, ETV5, LHFPL3, MRPL45, CFLAR-AS1, TESMIN, FCAMR, PPP2R3C, M6PR, NCOR2, KIF21A, RABL2A, MPI,
RABGAP1L, REEP4, MIR193A, CFAP157, FSCN3, FBXO21, CASP7, ACAP3, GEMIN8P4, SLC11A1, GMEB2, ANO10, GNL3L, PTPRC, BCL9L, FKBP1B, RHBDD2, HCG11, MBTPS2, MS4A3, CRTAP, EDEM2, COMP, CENPK, ASL,
ABCC8, RALA, LAMTOR4, GALNT7, CORO7-PAM16, DBP, HKDC1, CHRNA3, NBAS, NUP210L, RPS27L, FCRLB, PEX3, NKRF, ETNK2, SLC29A2, NAE1, MIR4321, INTS12, GTPBP2, CHRNA6, P3H4, MIR4484, INPP5F, GEMIN5,
SLC12A9, SLC37A3, CD247, MIR4442, DGKQ, MPZ, METTL9, ACSM1, LGR6, ATXN7L2, MIR27A, MIR1915, CNN2, LDHD, HS3ST3A1, MAT1A, GPT, ADAMTS10, COL5A3, CFL1P1, CGB1, BLVRA, PAOX, CEP135, ROPN1L,
SDSL, GLI1, AREL1, CARMIL3, RAP1GDS1, IMMP1L, SLU7, PRKD2, DDX52, MORN2, PTPN1, ENTPD7, GUCY2EP, IQSEC3, FAM124A, POFUT1, DLEU2, ADARB1, FAM149B1, PPHLN1, RTL5, RAB13, KLK13, PLSCR1, MIR4257,
CHAD, NCEH1, MIR4727, SERF2-C15ORF63, RNF40, PRR11, MIR4529, NUCB1, FAM174B, RASD2, PARD3, CLDN25, ITFG2, NDUFA12, NAPG, ATG7, LEFTY2, RNF169, RASSF6, CIRSR, ANGPT4, FGFR1OP2, IL17B, GEMIN7, FBXL6,
PSMB4, CPLANE1, HNRNPH2, PORCN, PROS1, PPIL3, NUP43, SHISAL1, IL6ST, PASK, ITPKA, ARK2N, RNF130, KCNK1, CASD1, DNAAF11, PTPRJ, HSD11B1L, CRABP1, SEMA4F, ATPAF2, EIF2S3, OOEP, ABHD12, RGS12,
MIR3912, PTMS, HSPB6, ENPP3, DERL1, GMPPB, LINC00092, BLOC1S4, FJX1, PPTC7, DOK3, PXDNL, NEURL4, COLEC12, PDK3, CDNF, MPHOSPH10, CDC42BPA, MRPS35, HADHA, ANXA9, PIGK, KIF20B, EPB41L4A-AS1, C3,
RNFT2, GIMAP4, S1PR1, MAPK14, CBX6, FAM131A, LOC400654, DMRT3, KIAA1217, LOC285847, IFIH1, BRD10, CCDC163, HMG20A, HTR5A, ABCF3, CACNA1I, PTPMT1, MIR3134, RAD54B, EGFR, SLC45A2, SHF, MTG1, SHARPIN,
LCOR, KRTAP5-9, RPL14, ATP5MC2, MYO9A, CCDC112, PKDCC, CFDP1, GUCD1, PLA2G3, MEGF9, MRRF, GPD2, AATF, RHPN2, NCOA5, DUSP4, PLXNB2, NBPF10, KIAA0040, BIN2, FRRS1L, PAX6, RPL18A, HIVEP1,
DHX35, SETD4, KEAP1, DRAM2, LOC100129518, PHAF1, RPL7L1, RPUSD3, LOXL1, RMND1, BCS1L, ATP11A, ATL1, S100G, C9orf78, PDGFRA, RAB38, DBX1, PSCA, CACNA1H, DNAJC1, CAMK2D, MATN4, RAF1, AHRR,
DFFB, SLC23A3, TOP6BL, FAM219A, PRKAR2B, NBEAL1, MKI67, KRTAP10-8, PRR14, PTPRB, OGFOD3, CIP2A, CORO1C, EBPL, NUF2, PTX4, MINK1, CYB561D2, CRB3, DHFR2, NAA20, SCAF11, IPO9, C1QL4, IFT38,
F13A1, MIPEP, PRKAR2A, EPOR, GPATCH4, IFI27L2, FMR1, PRSS54, PCP4, LGI4, RNFT1, BTN2A3P, AGRN, FNDC3B, KDM8, RFNG, GMIP, PDSS2, LOC100289511, BECN1, REEP1, ADH1A, ASB15, GNMT, DIAPH1,
NPC1, ENY2, SMARCE1, RPRML, FABP3, CDS2, AFDN, NHEJ1, AMPD2, APRG1, MMP19, MIR671, PLEKHF1, COL23A1, DPH7, NOP2, MAP3K3, ANKRD19P, AP1M1, DYNLRB2, ATG2B, SHC2, LOC642361, MYH7B, RAB10,
LUZP1, APOL2, PIAS3, FPR3, NMRK1, LSP1, METAP1D, HGSNAT, MRPL11, ARL3, BAD, ASXL2, MED28, DGKA, SKOR1, LOC644656, FAM76A, RGL1, RND1, ACTMAP, RND2, CNPY3, NTPCR, ARRB2, GGT7,
LNPEP, ATOH8, H1-10-AS1, PISD, ACYP1, SACS, ACKR5, CLIC4, ANKH, MCM5, ANGPTL7, NCOA4, CHCHD4, C19orf73, DNAJC24, PPRC1, FZD8, ECHS1, FBXL19, PPIH, SDHAF1, CFAP418, H2AC18, POLR3F, ACOT13,
PTCD3, RPSAP52, DGAT2L6, PRIMA1, MRPS27, GARIN4, PTPN22, KCTD3, IST1, BCKDHB, NFYC, RAB27A, HDAC8, DMXL2, AIDA, HSD17B1, PDCL, FBXO17, C11orf21, SLC5A5, DHRS4, NFKB2, PEAR1, MIR3679, GPSM1,
RAET1L, FSTL4, RNF216, PFN1, MCUR1, ARMC7, LYPLA2, BMP2, HLA-DPB2, LPCAT1, GDE1, UTP25, LTB4R2, GSTA4, PRDM4, NUP98, ITGB1BP2, DLL3, APLNR, ECM1, AMOT, PNPT1, RING1, MIR885, FGF11,
PTN, GTF2A1, RXFP3, CACTIN-AS1, CEP162, MYL12B, SETX, PIEZO2, ADSS2, LOC730101, PLEKHG5, ACIN1, ZNG1A, HDAC9, MIR3978, CACTIN, PPP1R26, MXD3, DENND5B, HAX1, LIPC, PICALM, SKP1, EHHADH, CEBPZ,
SETD5, NSUN3, ATXN2, RIGI, INCENP, MCCC1, PTPRN2, MXD4, LOC100268168, DUSP16, DDX11L2, CPTP, PER2, ANKZF1, H2BC5, SMAP1, IGF1R, KHDC4, SGO1, LOC554206, CNOT1, COX14, GATD1, PRKAA1, E2F5,
BRD4, FST, MRPL28, DCDC1, RBBP9, SLC22A4, ITGA2, BAIAP2, POLR1B, ACTR8, NRON, RBBP7, CLP1, DDX27, OR8B8, FAF2, FAM174A, PPDPF, RAB15, RPS15, RNF24, SLC11A2, KIF17, CLEC3B, B3GALNT2,
MRPL4, CALHM2, FBXO3, PER1, SCFD1, ACAP2, MOXD2P, FCGRT, CITED4, CHURC1, SLC26A6, COP1, EXOSC6, H2AC13, CCND1, PPM1G, C2CD3, FAM24B-CUZD1, ANKRD18DP, HMGCL, HIBADH, CTXN2, HRCT1, DNAJC5, MIR4437,
EAF1, DCANP1, CWF19L2, RECK, RCE1, ALDH18A1, LOC286177, CASK, ABHD14A, SNORD139, SMC6, LRP5L, AP1B1, ABCG2, ATG4B, DCUN1D1, ADGRE5, EPB42, CPA2, NANOS1, PBXIP1, MRAS, MIR210HG, PRAM1, DNAAF3,
SLAMF9, CD47, PLEK2, KCND2, RETREG2, FRAS1, DPYSL2, KYNU, MTMR8, ADRB2, CD9, KLHDC2, PXDC1, GNG12, CASP6, GPX4, BPHL, APBB3, CCK, CASP8AP2, FAM86HP, ASGR1, POLR2C, GYG2, NOTUM,
PRLHR, DDX17, NRCAM, MTHFSD, MRM3, MLH3, RRM2, FCMR, ALDH7A1, MERTK, MST1, DDOST, HES3, ACTA2, FLJ23867, BSND, ZFTA, CARD10, SIRAL1, DHX57, DPY19L2P3, CCNG2, NKAP, RPS9, HAUS7,
SDAD1, MIR375, MIR451A, EDRF1, RAPGEF4, SLCO3A1, EGF, SIGMAR1, GABBR2, CREB3L4, SLC25A5-AS1, CIAO3, KRT18, OR51T1, SLC26A1, FAM111A, PHYKPL, NMRAL2P, SACM1L, MIR1181, MTRFR, C1orf216, IQCN, CNTN4, SIX4,
C1orf52, ALG1, CC2D1A, MIR3656, MYL6, POLR2F, RPAP3, DNAH17, FAM43B, PDCD4, SGSM3, MRI1, MED23, BTBD7, MRPL17, ECE2, IGFL4, HASPIN, KIAA0319L, SH3YL1, OTUD3, MPZL3, MRTFB, RABGEF1, RMDN3,
BOK, MATN2, DNAJC21, GABARAP, CHAF1A, CTDSP1, CAVIN2, HK2, EVI5L, CSNK1G2, HYAL3, MIR4532, ATG10, CARD8-AS1, NR1D1, SEC24D, MIR4656, KNDC1, MYBL1, RNU11, PDAP1, C20orf203, MIR23A, AKAP4, RALGAPA1,
OR10S1, CFAP298, ABCE1, PAAF1, ADCY6, CDC37L1, S100B, RPL10A, RCOR2, FTH1, ARPC1B, DHX38, CRELD1, HNRNPUL1, CDK11B, MRPL22, NSUN6, NME9, PIGH, IVNS1ABP, NOL9, NUDT13, CIMIP2C, PNLDC1, CNN1,
MLYCD, RBPJL, HSPBP1, CD164L2, OR2T6, NPC2, HCG4, E2F6, MIR1238, OSBP, RCC2, NDUFA10, LOC100507217, GNPDA1, CCNJ, LOC100507250, FAM177A1, EPC2, FOXA3, SEC11C, FXN, MYBBP1A, LOC100506023, EIF4ENIF1, ARHGDIA,
ADI1, LOC100131496, ARMC6, HARS1, CFAP184, KLHDC7A, ATP5MC3, ERAL1, RDH11, SPACA9, LRRC37A3, LSMEM1, RASSF7, MTERF4, PALMD, HPS5, EED, ASF1B, HOXA10-HOXA9, MRPL34, LOC100287846, EGR1, PRR35, C7orf25, MIR181C,
PPIE, H19, PPY, HDHD3, ELAPOR2, LAMB2, DGKD, FRRS1, CLUHP3, LOC100505715, PI4K2A, IGDCC3, OGFR, RABGAP1, ACO2, CGB2, BLOC1S1-RDH5, PON2, MC1R, E2F8, SEPTIN8, RGS2, ENTPD5, MTMR9LP, ALDH1A2,
HBQ1, ESPNL, ELP1, HACL1, MIIP, CRISP2, SCAMP3, MAOB, SLF2, CLK2, ESRP1, LOC643623, BRSK1, PIN4, SASS6, MOGS, ATG4C, ASB16, MEGF10, ANKHD1, CRISPLD2, FCSK, KALRN, CDR2L, KRT77,
RPL22, MIR3651, NRN1, SIRPA, RNASE6, MRPL10, HACD3, PLIN2, LAPTM4A, HOOK3, HAND2-AS1, NLRP12, H2AC6, CASTOR1, CES4A, BEX1, HEATR6, ENTPD4, RPAIN, GBE1, SBDSP1, NCK1, MTMR10, CD22, MOSPD3,
ANXA7, CCNDBP1, LITAF, CTSZ, FRA10AC1, MIR4687, LINC00466, RSKR, ANO6, OR4K5, CREBL2, GARRE1, C1orf198, C11orf86, IFNAR1, AP3B2, MIR378D2, FBXO41, SERPINB1, SERAC1, AGPAT5, SLC1A7, PA2G4, JRK, LOC100271832,
RAB1A, H2BC3, ICE1, ANLN, KCTD5, ZBED11, PLEKHA8P1, NPNT, NUDT17, LOC643441, RITA1, CCDC180, EIF4E1B, GATA5, MIR4470, PSMC1, PCDH20, SFRP4, MIR3942, FRAT2, CLDN9, CDC40, CBL, PIGY, BCL2,
FAHD2B, MTHFD2, AVP, C17orf107, METTL21A, DPM3, EPCIP-AS1, MCM9, OR6T1, GSPT1, ELAPOR1, LDLRAD4, HEXA-AS1, GALNT1, MAP2K4, ADAMTS2, SLC7A1, SLC13A5, MIR3692, HHIPL2, DTYMK, SF3A1, HAND2, ANKRD20A11P, MAEL,
PDE1A, RALGPS1, MIR1284, ERMN, SMARCAD1, NELFCD, PGBD5, PHF20, CAPNS2, CHKB-CPT1B, CCDC159, LINC00311, MIR3202-2, KICS2, IFITM10, HJV, CPXM1, HNRNPUL2-BSCL2, MIR4256, SLC2A3, OR10AD1, CCDC97, BTG1, MIR4536-1, DNAJC16,
ACO1, OS9, ATL2, PP2D1, RAVER2, FAM241A, OTUD1, ASB16-AS1, HSPE1, CFAP119, PHYHIP, CDC42EP2, PARP4, MYO1D, MRPS7, DLX4, B3GALT1, SIRT6, LUC7L3, SLC31A2, CTH, BLCAP, DLAT, RBM28, NSDHL,
PTGES3, ARX, C2orf42, NR3C1, RRN3, KCNS3, SLC25A15, DENND1A, RB1CC1, PIGN, PCDHGA11, NRBP2, RNF168, EHF, KMO, KLHL13, IRGM, CFAP36, GRK6, MAG, AOPEP, RIMS2, DDX59, RFC5, SH3TC2,
KRT28, G6PC3, MIR4323, SLC27A6, ADAM19, LPGAT1, KLF17, MIR2114, PGLS, KCNT1, NT5C, EDC3, IDS, CDKAL1, INTS11, LIN28B, SENP7, CDC14B, SEMA5A, CCNE1, ABCB6, GSK3B, METTL21C, FUOM, ANKRD34C,
KCTD21, HSPA8, CROCC, SEC61B, CFAP90, LOC339807, MED1, PUM1, PROKR1, NNT, DRG1, LINC01558, BCL3, SMARCD1, FBXO40, DNAJC3, GPR107, PARD3B, LOC729950, MIR139, LHX3, CIT, POU6F1, DKKL1, FLNA,
GHRL, DDX55, DLL1, SFXN5, ARNT, LIN37, COL13A1, ERGIC3, CXCL5, AFG3L2, ANXA4, CUL5, MIR449B, PIWIL4, RTCB, MIS18BP1, WDR97, SEPHS2, ING5, GNAI3, SLC30A6, MAP4K2, NONO, HSPA9, POLR2J4,
PTGER4, HMG20B, ASPHD2, DHRS13, LRRC59, RIMKLA, FMC1, ANTXR2, GRK1, PKM, CRBN, GMPS, CFAP299, CENPS-CORT, ECI1, RLN3, BRD3, MIR4458, MIR1224, ABCB9, RPP30, ECM2, EIF4E2, PTPN14, DSG2,
OR52N1, CYFIP1, GFM2, CEP120, CLVS1, FAM124B, PTPRS, PPP1R21, KDR, GAS2L1, DNAJB3P, INSIG2, RLBP1, RTF2, HDAC11, LOC100505978, LOC642236, MYH16, SLC25A18, RHBDF2, MKX, ARL6IP5, MAP10, IFT57, OSTC,
LOC100270746, NUP153, IFT80, PLA2G4B, CCT4, GTF2H3, GLB1L2, SLC12A3, SC5D, PTH2, NEIL2, CSF3, NUDT5, SLC18A2, DYNC1LI1, EHMT1, NSA2, APOL6, COL1A1, SYNE3, ROM1, DRAP1, ACACA, DDX19A, RBM15,
PRRG2, ALDH9A1, DSEL, PPP1R3B, NDUFS8, RNF113A, PLA2G4A, FRMD8P1, BMP6, PLD1, SLC6A4, NBPF1, PCNA, KIF2A, GGTA1P, NAF1, ENO3, MIR3928, MIR3115, PRXL2A, COL19A1, PRKX, NAT14, DDX11L1, QPRT,
CBLL1, KRABD4, KCNB2, BCL2L13, IFT81, MICU1, LPIN1, CDKL1, SLC26A3, MON1B, PHF5A, LHX5, E2F1, MFNG, FCRLA, CUTC, KCNH3, BOD1L1, ERICH6, DNAJC5B, ERCC1, SLC35F2, CGRRF1, IMPA1, NOL10,
PRKCB, CCDC47, FATE1, SHISA2, HEBP1, HNRNPAB, ATXN1L, NUFIP1, MIRLET7BHG, NCOR1, ATP13A1, SAP30, CENPB, PTMA, IGFLR1, IDI1, NRAS, CSPG4, KLHL30, MAP3K11, ORC3, NRGN, C5orf22, COG3, CAPRIN2,
JMJD7, DNMBP, C5AR2, PLAU, ASPM, C10orf95, FAHD2A, PER3, DEFB133, RBM18, NCKAP5L, KIF14, RBIS, B4GALNT1, LGALS8-AS1, F2, KLHL28, LRRIQ3, CXCL9, NRSN2, GTF2E1, SLC24A2, MRPL50, LOC150776, MMP28,
MSANTD4, HSD17B7, FRMD6-AS1, MAP2K2, SLC7A6, APOBEC3H, DDX5, IGFBP7, CDHR1, LRATD2, CA4, PSMA6, SCAND1, CNOT9, MIR450A1, ORM2, DNAJA1, LOC100129148, PYCARD, HNRNPK, PDCD7, MFAP1, LOC285626, MTA1, APOF,
FDCSP, ACBD4, MED16, SLC38A6, OTUB1, S100A5, CD99P1, MIR934, DNALI1, NEDD1, CDCP1, GJD2, HSPA4L, MAGEH1, MIR3661, PLEKHA5, FOSL2, CEP68, LOC100505622, SNU13, RHCE, NOP58, CEMIP, PANK4, HMGA1,
FANCB, TSLIG3A, FAM220A, CECR2, PACSIN3, NOL4L, MTMR9, ARB2A, AADACL3, IGSF3, KLF3, DNAAF19, GPR137, IL18R1, COPG1, RANBP2, FXR2, SDC4, LOC100506178, JOSD2, EFNA1, PPP1R14B, MIR4706, GPR155, PUSL1,
RFWD3, PPP2CA, LARP1B, PTPRA, F5, ITPK1-AS1, RNF216P1, C3orf70, MIR135B, DEDD2, IL17RE, LRRC56, FLJ21408, SAP130, CERS4, CSRNP2, TASOR2, PPL, LAMTOR5, HEBP2, MR1, PNMT, MSI2, TEDC2, MPC1,
NOL3, ASPDH, SART3, NDEL1, GNB2, ADGRG5, KLK8, ANXA1, GLOD4, ENDOG, BRIP1, LENG1, RNF115, COL6A5, MED22, SHQ1, DNAH3, FMO9P, IL5RA, FNDC4, PTPN21, C1QTNF4, LRRC39, EZH2, LRIG2,
PITHD1, MROH7, NIPAL3, EXD3, MAP1LC3C, ABCC10, RAB43, INPP5K, APOL1, SLFNL1, DSTN, IGBP1, LRRC30, PPIG, CEP57L1, SLC22A23, GNG8, SEC24B-AS1, MNMIP1, MLLT11, DHX30, RTL8C, CDH24, BCRP3, DUSP14,
KCNQ1OT1, ROMO1, NTAN1, FOXD1, SMAD9, CHD4, RXFP4, EAPP, MITF, IL27, SAMM50, C19orf12, MIR4690, ACVR2B, KCTD10, CCDC134, KIAA1328, POT1, CTBP1-DT, C10orf88, CEP152, CUL2, ALPK3, CCNB2, HNRNPA1P10,
DYNLT1, PLTP, MIR4317, RPS6KA5, OSR2, PLIN5, CEP76, MAPKAPK5-AS1, PPM1E, SLC12A6, NISCH, ID2, BPTF, FER, ARHGEF4, CHCHD5, BCLAF1, ECT2, PARK7, SLC18B1, LOC284395, CEP295, MIR3153, GIMAP1-GIMAP5, PARP16,
DNAJC10, MIR4280, MGAT4A, ID1, KDM5C, ASIC1, CRYBB2P1, SAMD4A, DDX12P, LAS1L, ARHGAP31, HECTD2, ADAR, POLR2J, RCOR3, PILRB, PEG10, SAXO6, RASSF8, SLC38A5, PPFIBP1, AQP10, DRC3, MGAT5B, EIF4A1,
LMTK3, PRKCA, SIGLEC10, PRKCG, MRS2P2, HNMT, NKTR, MIR7-2, SAMD5, NSMAF, ACADS, ACSL3, FOXK2, PSPC1, CLIP1, NDE1, BIN1, DUSP11, NOL11, MIR4678, ARL6, LOC374443, PTX3, MIR1976, P2RX1,
MTMR11, ECE1, CHST2, ERBIN, PLA2G12A, METTL2B, HPD, HERC3, HOOK2, MIR551A, CPSF4L, MED4, MUS81, RAB4A, OAF, PCDHGB4, GDF6, PCSK6, TLE5, CYB5D1, N4BP2L2, YJU2, JAZF1, NUMB, POU4F1,
AP5M1, RAC3, DECR1, MARK2, ITM2C, ATP8B3, MPST, CENPL, NPB, LOC646471, CCNA2, TENT2, CLASP1, MIR647, GALK2, MIR19B2, MIR4530, KIF5B, PYCR3, APOC4, GPS2, FDXACB1, DCPS, ANKLE1, LOC100506713,
G6PC2, KCNJ11, MKNK2, NKX2-5, CATSPERG, ERO1A, MFAP3L, SLAIN2, ATP8B4, CIMAP1C, GPR179, PPDPFL, MYNN, MMUT, HEATR9, HM13, CTNNB1, CNPY2, AKIP1, ADAMTS9, BNIP1, NOXA1, HABP4, ARF1, MIR3188,
RHOT2, ARNT2, CAMK2N2, MIR1248, MIR4417, ENTPD6, SFRP1, POLR2G, SENP3-EIF4A1, GALM, SCAND2P, CREBZF, RAB19, MLANA, PTCH1, FOXN2, MLST8, CEBPG, DCUN1D3, MSTO2P, RMI1, ACVR2A, ARF4, PROZ, LARP7,
PYGB, MATCAP2, MOB4, SLC16A4, VXN, IPO13, MIR92B, PACSIN1, IMP3, DYNC2H1, ELF4, NFKBIL1, CHD9, MIR4698, PGM3, HTR3A, PFKL, MTIF2, DOLPP1, AGO4, ALDH5A1, SEMA3A, SEPTIN7P2, RESP18, RBBP8NL,
OR2M3, AP4B1, LNPK, ELFN2, ASPNAT, JAZF1-AS1, AFG1L, PCSK1, DERL3, SENP6, HCFC2, RPH3A, MX2, MSL3B, AHCTF1, ICA1L, FANCF, ERAP2, BATF3, KNL1, CHGB, DNAAF6, MSLNL, RABGGTB, AGPAT3,
CC2D2B, IPO7, NSMCE4A, MXD1, GK, RAB18, NTHL1, ATF2, PCDHGA5, PTH2R, OSER1, OCA2, RAB8B, RFTN1, HSD17B2, EXOC3L4, H3-3B, ACSF2, MIR4638, PALM, FAM217B, PHF6, PCCA, PIGV, NDUFB11,
MBOAT7, PRKCD, EIF6, MIR1282, MIA3, FITM2, PPP1R37, SERPINA9, C1orf226, SDHAP3, MFAP4, RPL11, SLC29A3, OTUD6B, HPX, ALDH6A1, LACTB, EIF3K, AKIRIN1, RDH10, LTBP1, MPC2, MXRA5, MIR3936HG, ANAPC15,
EMC3, AVEN, MRPL54, PPM1H, SAFB2, LINC00485, COX11, MBD4, ALG3, HOGA1, GABARAPL3, NTNG2, CALR, FRS2, MAP1S, RNASEH2B, PPM1J, CACNB1, PWWP2A, OR10A4, ISL2, HCG18, RPS25, BPI, RPL35,
LOC100507373, CFAP221, PPP1R14C, PCGF6, HEG1, ARSA, PHF1, LOC653653, SLC12A2, GRAMD2A, KCNMB3, LYSMD3, PDPN, LOC283335, HMGN1, HSD17B7P2, EPB41, LETM1, IKZF5, CCDC85C, POLR2D, DLG2, ENOSF1, PCED1B, ANKRD17,
LOC100270804, EML6, DDX51, ANKRD11, CTHRC1, C16orf82, EFNB2, SLC38A3, LIF, SLC17A1, ARID4A, CCNL2, NFKBID, GALE, MIR3935, IRF6, MIR4774, KDM6A, DENND6B, IDI2, PIGZ, LLGL2, CSPP1, LONRF1, COLEC11,
ATP5PF, CLCN3, C9orf50, RC3H2, FEN1, MIR4285, SLC36A1, BPIFA2, DSC2, CACFD1, PRKAB1, MRPL30, CNOT3, KATNAL1, LHFPL6, LOC100287015, L3MBTL2, OGN, CAMSAP2, FGF4, PPP3CA-DT, P2RY1, DMTF1, MIR578, DUSP10,
ADGRA3, JAK1, APOC4-APOC2, MRGBP, PHC1, ALG14, FRMPD1, CHRD, NFE2L1, KRCC1, CCDC126, H2BC4, RAD23B, RPL17, BPNT1, MISO1, KLHL5, LTAP1, NAP1L5, ASRGL1, SH3GL1, DLEU1, ATPAF1, PRMT1, CPEB2,
DNAJB13, CACNG3, KLHL20, MIR675, COA7, GLRX, BRMS1, RPF2, PRC1, FTX, DDX42, NEURL3, FAM41C, PPP2R1B, PMEL, MYL9, CAHM, DLEU7, DNAJB2, METTL1, PPIL1, CPD, PAN3, EXOSC3, NCAPD3,
FSIP1, PSKH1, CALML6, CPSF4, DSCC1, DCAF15, EEF2KMT, KPNB1, RASGRP4, SLC9A8, FDXR, CATSPER2P1, IFT140, NDUFA13, METTL8, JUND, GCC1, MRPS22, CD33, PRSS46P, EXOSC8, PLS1, AKAP9, LOC728730, BNIP3L,
GHDC, GRB2, C1orf174, ENAM, GBA1LP, HSH2D, H1-0, ELP4, SLC25A14, MGAT1, APBB2, SKP2, PIH1D1, PNN, DCP2, COPS2, RBM43, RNF207, MED6, NUDT16, C21orf91, NEDD8, ATP10D, LSM4, ATP8A1,
MMACHC, ECH1, PALB2, RBM14, AKAP5, CRCP, SCRN2, ADAT3, MIR4469, CLRN1-AS1, NUMA1, CDC7, NUP188, EGR4, RNF32-DT, LRCH1, MIR759, CPLX2, H4C4, FZD9, NDUFA9, KRTAP10-7, SLC25A37, PLAAT2, PLEKHA4,
EIF2AK1, C15orf32, MIR4683, SBK1, PF4, RRBP1, BANF1, NKX3-1, CA10, QSER1, NKIRAS2, GJA10, CLDN10, RARB, KLC4, MCUB, MAP2K6, NOP14-AS1, ALKBH3, CDK16, CHURC1-FNTB, PHKA2, APLF, LOC255654, KMT2A,
LINC00200, CAB39, MIR4717, DERL2, NUDT9, R3HDM2, CCDC191, IL1B, ANKRD28, LOC100289495, ANKRD40CL, MIR200C, MCTP1, B4GALT4, IFT46, GRIPAP1, INTS13, COA8, CFAP68, RTN4, GK5, CKS1B, BRWD3, DDX39B, HDDC2

Link: http://www.ncbi.nlm.nih.gov/gene/3065
